# positive regulation of asexual reproduction

Organism: Dictyostelium discoideum
Source: Gene Ontology annotations
Aspect: biological process
Evidence codes: IGI genetic interaction; IMP mutant phenotype

Any process that activates or increases the frequency, rate or extent of asexual reproduction.

Genes annotated directly (4):
- raptor (HEAT repeat-containing protein): acts upstream of or within, IMP PMID:22266904
- rasG (Ras GTPase): acts upstream of or within, IMP PMID:10725225
- sgkA (sphingosine kinase): acts upstream of or within, IGI with sgkB PMID:15643073; IMP PMID:15643073
- sgkB (sphingosine kinase): acts upstream of or within, IGI with sgkA PMID:15643073; IMP PMID:15643073

Further genes annotated to more specific terms (1):
- srfA (MADS-box transcription factor)

Identifier: GO:1903666
Synonyms: up regulation of asexual reproduction; up-regulation of asexual reproduction; upregulation of asexual reproduction
Parent terms: is a regulation of asexual reproduction; is a positive regulation of reproductive process
Regulates: positively regulates asexual reproduction
Child terms with annotated genes: positive regulation of asexual sporulation resulting in formation of a cellular spore (1)
